Gene set: X-linked adrenal hypoplasia congenita
Species: Homo sapiens
Database: Enrichr library Rare Diseases AutoRIF Gene Lists
Set type: genes associated with a disease
Resource: https://amp.pharm.mssm.edu/geneshot/

Genes (46):
- PCNA (proliferating cell nuclear antigen)
- CYP21A2 (cytochrome P450 family 21 subfamily A member 2)
- SCNN1G (sodium channel epithelial 1 subunit gamma)
- LAT (linker for activation of T cells)
- GATA6 (GATA binding protein 6)
- SAMD9 (sterile alpha motif domain containing 9)
- HNF4A (hepatocyte nuclear factor 4 alpha)
- PRL (prolactin)
- ABCD1 (ATP binding cassette subfamily D member 1)
- MC2R (melanocortin 2 receptor)
- DMD (dystrophin)
- MARS1 (methionyl-tRNA synthetase 1)
- GATA4 (GATA binding protein 4)
- INS (insulin)
- NR0B1 (nuclear receptor subfamily 0 group B member 1)
- SF1 (splicing factor 1)
- PURA (purine rich element binding protein A)
- MAGEB1 (MAGE family member B1)
- LHX3 (LIM homeobox 3)
- GNRHR (gonadotropin releasing hormone receptor)
- DAO (D-amino acid oxidase)
- LEP (leptin)
- MAL (mal, T cell differentiation protein (MAL blood group))
- IHH (Indian hedgehog signaling molecule)
- STAR (steroidogenic acute regulatory protein)
- IL1RAPL1 (interleukin 1 receptor accessory protein like 1)
- NCOR1 (nuclear receptor corepressor 1)
- CYP11B2 (cytochrome P450 family 11 subfamily B member 2)
- POMC (proopiomelanocortin)
- CDKN1C (cyclin dependent kinase inhibitor 1C)
- KY (kyphoscoliosis peptidase)
- GAL (galanin and GMAP prepropeptide)
- GIP (gastric inhibitory polypeptide)
- FH (fumarate hydratase)
- HNF1A (HNF1 homeobox A)
- SRY (sex determining region Y)
- NR5A1 (nuclear receptor subfamily 5 group A member 1)
- BOLL (boule RNA binding protein)
- GK (glycerol kinase)
- PROP1 (PROP paired-like homeobox 1)
- TG (thyroglobulin)
- PPARGC1A (PPARG coactivator 1 alpha)
- HBA1 (hemoglobin subunit alpha 1)
- APOE (apolipoprotein E)
- TLR4 (toll like receptor 4)
- EGFR (epidermal growth factor receptor)
